# VELDOREOTIDE

Organism: Homo sapiens
Source: DGIdb

Targets (4):
- SSTR2 (somatostatin receptor 2): agonist; ChEMBL, GuideToPharmacology, TdgClinicalTrial
- SSTR1 (somatostatin receptor 1): TdgClinicalTrial
- SSTR4 (somatostatin receptor 4): agonist; ChEMBL, GuideToPharmacology, TdgClinicalTrial
- SSTR5 (somatostatin receptor 5): agonist; ChEMBL, GuideToPharmacology, TdgClinicalTrial
